Organism: Homo sapiens
Source: Enrichr library DisGeNET
Set type: genes associated with a disease
Resource: https://www.disgenet.org

Genes (32):
AHSP ALAS2 BCL11A CAD CD53 DHODH EPO GSTA1 GSTK1 GSTM1 HAMP HBA1 HBA2 HBB HBB-LCR HBD HBFQTL2 HBG1 HFE HPGDS LCN2 LINC01194 MYB NFE2 NTF6B
PMCH RN7SL263P SLC40A1 SLCO6A1 TFR2 TFRC UMPS

Set: Thalassemia Intermedia
